# CD56-dim Natural Killer 2 CL0000939

Organism: Homo sapiens
Source: Enrichr library Azimuth Cell Types 2021
Set type: marker genes of a cell type
Resource: https://azimuth.hubmapconsortium.org/

Genes (10):
KLRB1, B2M, IGFBP7, FGFBP2, CST7, GZMB, PRF1, SPON2, FCER1G, NKG7
